Organism: Drosophila melanogaster
Source: FlyBase gene groups

Members (2):
- tRNA:Ala-TGC-1-1 (transfer RNA:Alanine-TGC 1-1)
- tRNA:Ala-TGC-2-1 (transfer RNA:Alanine-TGC 2-1)

Gene group: Cytosolic alanine-tgc transfer rnas (TRNA-C-ALA-TGC)
Identifier: FBgg0000416
Parent terms: subgroup of Cytosolic alanine transfer rnas (TRNA-C-ALA)
